# mitochondrial DNA depletion syndrome 16

Organism: Danio rerio
Source: Alliance of Genome Resources disease annotations
Evidence codes: IEA electronic annotation

A mitochondrial DNA depletion syndrome characterized by infantile onset of fulminant hepatic liver failure that has material basis in homozygous mutation in the POLG2 gene on chromosome 17q23.3.

Associated genes (1):
- polg2 (polymerase (DNA directed), gamma 2, accessory subunit): implicated via orthology, IEA based on POLG2 (Hsa)

Identifier: DOID:0070446
Synonyms: mitochondrial DNA depletion syndrome 16 (hepatic type); MTDPS16
Parent terms: is a autosomal recessive disease; is a mitochondrial DNA depletion syndrome
